L-proline transmembrane transporter activity
Macaca mulatta, Gene Ontology annotations

Enables the transfer of L-proline from one side of a membrane to the other. L-proline is pyrrolidine-2-carboxylic acid.

Identifier: GO:0015193
Parent terms: is a neutral L-amino acid transmembrane transporter activity; is a L-amino acid transmembrane transporter activity
Aspect: molecular function
Evidence codes: IBA biological aspect of ancestor; IEA electronic annotation

Genes annotated directly (3):
- SLC36A3 (solute carrier family 36 member 3): enables, IBA
- SLC6A7 (solute carrier family 6 member 7): enables, IEA
- SLC1A4 (solute carrier family 1 member 4): enables, IEA

Genes annotated directly: enables, IBA; IEA (4):
SLC36A1, SLC36A2, SLC36A4, SLC6A20
